Human immunodeficiency virus 1: curated Gene Ontology annotations
Source: UniProt-GOA
Evidence codes: EXP inferred from experiment; IDA direct assay; IMP mutant phenotype; IPI physical interaction; ISS sequence or structural similarity

ATP biosynthetic process (biological process, GO:0006754)
- gag (Gag polyprotein): involved in, IMP PMID:9282826

negative regulation of glycoprotein biosynthetic process (biological process, GO:0010561)
- nef (Protein Nef): involved in, ISS

protein trimerization (biological process, GO:0070206)
- nef: involved in, IDA PMID:30053425

regulation of calcium-mediated signaling (biological process, GO:0050848)
- nef: involved in, ISS

release from viral latency (biological process, GO:0019046)
- vpr (Protein Vpr): involved in, EXP PMID:7815499

symbiont-mediated perturbation of host cell cycle progression (biological process, GO:0044071)
- vpr: involved in, IDA PMID:10903315

symbiont-mediated suppression of host antigen processing and presentation of peptide antigen via MHC class I (biological process, GO:0046776)
- nef: involved in, ISS

symbiont-mediated suppression of host apoptosis (biological process, GO:0033668)
- nef: involved in, ISS

symbiont-mediated suppression of host innate immune response (biological process, GO:0052170)
- nef: involved in, ISS

viral genome replication (biological process, GO:0019079)
- vpr: involved in, EXP PMID:7815499

viral life cycle (biological process, GO:0019058)
- nef: involved in, ISS

viral penetration into host nucleus (biological process, GO:0075732)
- vpr: involved in, IDA PMID:10903315

ATPase binding (molecular function, GO:0051117)
- nef: enables, ISS

CD4 receptor binding (molecular function, GO:0042609)
- nef: enables, ISS

MHC class I protein binding (molecular function, GO:0042288)
- nef: enables, ISS

RNA polymerase core enzyme binding (molecular function, GO:0043175)
- tat (Protein Tat): enables, IPI with UniProtKB:P24928 PMID:11080476

cyclin binding (molecular function, GO:0030332)
- tat: enables, IPI with UniProtKB:O60563 PMID:11080476

histone acetyltransferase binding (molecular function, GO:0035035)
- tat: enables, IPI with UniProtKB:Q09472, UniProtKB:Q92793 PMID:9811832

identical protein binding (molecular function, GO:0042802)
- env (Envelope glycoprotein gp160): enables, IPI with UniProtKB:Q75760 PMID:22864288; enables, IPI with UniProtKB:Q75760 PMID:26941313; enables, IPI with UniProtKB:Q2N0S6 PMID:24179159
- pol (Reverse transcriptase/RNaseH): enables, IPI with UniProtKB:Q7SSI0 PMID:19273847; enables, IPI with UniProtKB:Q72547 PMID:22004763

molecular adaptor activity (molecular function, GO:0060090)
- tat: enables, EXP PMID:21035463

nucleosome binding (molecular function, GO:0031491)
- tat: enables, IPI with UniProtKB:P06899, UniProtKB:P62805, UniProtKB:Q6FI13, UniProtKB:Q6NXT2 PMID:11080476

protein binding (molecular function, GO:0005515)
- vif (Virion infectivity factor): enables, IPI with UniProtKB:Q9HC16 PMID:18836454; enables, IPI with UniProtKB:Q9HC16 PMID:19887642
- env: enables, IPI with UniProtKB:Q9ERI2 PMID:11773082; enables, IPI with UniProtKB:P01730 PMID:20357769; enables, IPI with UniProtKB:P11218 PMID:23454641
- ORF (Peptidase A2 domain-containing protein): enables, IPI with UniProtKB:O00303 PMID:22190034; enables, IPI with UniProtKB:O15371 PMID:22190034; enables, IPI with UniProtKB:O15372 PMID:22190034
- gag: enables, IPI with UniProtKB:O15524 PMID:18172216; enables, IPI with UniProtKB:P62937 PMID:12730686; enables, IPI with UniProtKB:P62937 PMID:22174692
- vpr: enables, IPI with UniProtKB:Q16531 PMID:17360488
- nef: enables, IPI with UniProtKB:P08631 PMID:16374509; enables, IPI with UniProtKB:Q8WUM4 PMID:25118280
- Q76353 (Gag-Pol polyprotein): enables, IPI with UniProtKB:O60518 PMID:22190034; enables, IPI with UniProtKB:P13667 PMID:22190034; enables, IPI with UniProtKB:P22314 PMID:22190034
- tat: enables, IPI with UniProtKB:O60563, UniProtKB:Q92793, UniProtKB:P20226 PMID:11080476

protein kinase binding (molecular function, GO:0019901)
- nef: enables, ISS

signaling receptor binding (molecular function, GO:0005102)
- nef: enables, ISS

thioesterase binding (molecular function, GO:0031996)
- nef: enables, ISS

trans-activation response element binding (molecular function, GO:1990970)
- tat: enables, IPI with RNAcentral:URS00006B18E8_388826 PMID:11080476

transcription coactivator binding (molecular function, GO:0001223)
- tat: enables, IPI with UniProtKB:Q92793 PMID:11080476; enables, IPI with UniProtKB:Q09472, UniProtKB:Q92793 PMID:9811832
